# PMC2491640__F5

Organism: Homo sapiens
Source: Harmonizome dataset PFOCR Pathway Figure Associations 2023
Set type: pathway

Regulatory network of important genes involved in EBV-dependent NPC (Pathway Figure Optical Character Recognition, )

Genes (24):
DAXX EMP3 SP1 IMPDH2 HOXA9 PSPH FOS STAT3 MAP3K5 CDKN1A CD9 KMO CDX2 DENND2B JAK3 MMP9 PTMA EGFR PBX2 GADD45A JUNB DEK CDK2 TKT

Study: PMC2491640
Link: https://pfocr.wikipathways.org/figures/PMC2491640__F5.html
